Gene list: nuclear origin of replication recognition complex
Species: Homo sapiens
Database: Harmonizome dataset COMPARTMENTS Curated Protein Localization Evidence Scores
Description: A multisubunit complex that is located at the replication origins of a chromosome in the nucleus. (Gene Ontology, GO_0005664)
Set type: cellular component
Association: protein-cellular component associations by integrating evidence from manual literature curation
Measurement: association by literature curation

Genes (9):
LRWD1 ORC4 ORC5 ORC2 ORC3 ORC1 REPIN1 MCM2 ORC6
